Organism: Rattus norvegicus
Source: SMPDB, Enrichment Map gene sets
Note: members projected from human orthologs

Genes (12):
Abat, Adsl, Asl, Asns, Aspa, Asrgl1, Ass1, Cad, Dars1, Ddo, Gad1, Nars1

Pathway: Canavan Disease
Identifier: SMP0000175
